Disease: pontocerebellar hypoplasia type 2D
Species: Mus musculus
Database: Alliance of Genome Resources disease annotations
Description: A pontocerebellar hypoplasia that is characterized by progressive microcephaly, profound intellectual disability, spasticity and seizure, has material basis in autosomal recessive inheritance of mutation in the SEPSECS gene.
Identifier: DOID:0060270
Synonyms: CEREBELLOCEREBRAL ATROPHY, PROGRESSIVE; PCCA; PCH2D
Parent terms: is a autosomal recessive disease; is a pontocerebellar hypoplasia type 2
Evidence codes: IEA electronic annotation

Associated genes (1):
- Sepsecs (Sep (O-phosphoserine) tRNA:Sec (selenocysteine) tRNA synthase): implicated via orthology, IEA based on SEPSECS (Hsa)
